RNA polymerase complex
Bos taurus, Gene Ontology annotations

Any complex that possesses RNA polymerase activity; generally comprises a catalytic subunit and one or more additional subunits.

Identifier: GO:0030880
Synonyms: multisubunit RNA polymerase
Parent terms: is a transferase complex, transferring phosphorus-containing groups; is a intracellular protein-containing complex
Child terms with annotated genes: DNA-directed RNA polymerase complex (85); RNA-directed RNA polymerase complex (2)
Aspect: cellular component
Evidence codes: IEA electronic annotation

Genes annotated directly (3):
- CRCP (CGRP receptor component): part of, IEA
- LOC112441635 (DNA-directed RNA polymerase III subunit RPC9-like): part of, IEA
- POLR2D (RNA polymerase II subunit D): part of, IEA

Further genes annotated to more specific terms (84):
- POLR2L (RNA polymerase II, I and III subunit L)
- POLA2 (DNA polymerase alpha 2, accessory subunit)
- TAF12 (TATA-box binding protein associated factor 12)
- LOC511494 (uncharacterized LOC511494)
- GTF2A1L (general transcription factor IIA subunit 1 like)
- POLR1C (RNA polymerase I and III subunit C)
- A0A3Q1LVV9
- POLR3E (RNA polymerase III subunit E)
- POLA1 (DNA polymerase alpha 1, catalytic subunit)
- POLR2H (RNA polymerase II, I and III subunit H)
- MNAT1 (MNAT1 component of CDK activating kinase)
- GTF2F2 (general transcription factor IIF subunit 2)
- TAF5L (TATA-box binding protein associated factor 5 like)
- ERCC2 (ERCC excision repair 2, TFIIH core complex helicase subunit)
- CDK7 (cyclin dependent kinase 7)
- A0A3Q1LYQ0
- POLR2F (RNA polymerase II, I and III subunit F)
- TAF6L (TATA-box binding protein associated factor 6 like)
- POLR3K (RNA polymerase III subunit K)
- GTF2A1 (general transcription factor IIA subunit 1)
- CCNH (cyclin H)
- POLR2J (RNA polymerase II subunit J)
- ERCC3 (ERCC excision repair 3, TFIIH core complex helicase subunit)
- POLR3C (RNA polymerase III subunit C)
- POLR3B (RNA polymerase III subunit B)
- LOC112442960 (transcription initiation factor TFIID subunit 11)
- GTF2H2 (general transcription factor IIH, polypeptide 2, 44kDa)
- GTF2A2 (general transcription factor IIA subunit 2)
- POLR1G (RNA polymerase I subunit G)
- GTF2H3 (general transcription factor IIH subunit 3)
- POLR3F (RNA polymerase III subunit F)
- LOC101906592 (transcription initiation factor TFIID subunit 12-like)
- POLR1H (RNA polymerase I subunit H)
- TAF9 (TATA-box binding protein associated factor 9)
- TAF4 (TATA-box binding protein associated factor 4)
- POLR1A (RNA polymerase I subunit A)
- TAF7L (TATA-box binding protein associated factor 7 like)
- TBPL1 (TATA-box binding protein like 1)
- TAF11 (TATA-box binding protein associated factor 11)
- POLR3H (RNA polymerase III subunit H)
- POLR2M (RNA polymerase II subunit M)
- GTF2H1 (general transcription factor IIH subunit 1)
- POLRMT (RNA polymerase mitochondrial)
- TAF5 (TATA-box binding protein associated factor 5)
- TAF13 (TATA-box binding protein associated factor 13)
- KAT2A (lysine acetyltransferase 2A)
- POLR3D (RNA polymerase III subunit D)
- PRIM1 (DNA primase subunit 1)
- POLR2K (RNA polymerase II, I and III subunit K)
- RTF1 (RTF1 homolog, Paf1/RNA polymerase II complex component)
- TAF6 (TATA-box binding protein associated factor 6)
- CTR9 (CTR9 homolog, Paf1/RNA polymerase II complex component)
- CDC73 (cell division cycle 73)
- POLR1B (RNA polymerase I subunit B)
- POLR3GL (RNA polymerase III subunit GL)
- TADA3 (transcriptional adaptor 3)
- LEO1 (LEO1 homolog, Paf1/RNA polymerase II complex component)
- POLR2G (RNA polymerase II subunit G)
- TBP (TATA-box binding protein)
- POLR3A (RNA polymerase III subunit A)
- POLR2A (RNA polymerase II subunit A)
- ZNFX1 (zinc finger NFX1-type containing 1)
- GTF2E1 (general transcription factor IIE subunit 1)
- TAF7 (TATA-box binding protein associated factor 7)
- GTF2F1 (general transcription factor IIF subunit 1)
- POLR1D (RNA polymerase I and III subunit D)
- POLR2B (RNA polymerase II subunit B)
- TAF3 (TATA-box binding protein associated factor 3)
- TERT (telomerase reverse transcriptase)
- MYZAP (myocardial zonula adherens protein)
- GTF2E2 (general transcription factor IIE subunit 2)
- TAF4B (TATA-box binding protein associated factor 4b)
- PRIM2 (DNA primase subunit 2)
- SKIC8 (SKI8 subunit of superkiller complex)
- GTF2H5 (general transcription factor IIH subunit 5)
- POLR2E (RNA polymerase II, I and III subunit E)
- TWNK (twinkle mtDNA helicase)
- TAF1 (TATA-box binding protein associated factor 1)
- TAF2 (TATA-box binding protein associated factor 2)
- PAF1 (PAF1 homolog, Paf1/RNA polymerase II complex component)
- TAF8 (TATA-box binding protein associated factor 8)
- POLR2I (RNA polymerase II subunit I)
- POLR2C (RNA polymerase II subunit C)
- TUFT1 (tuftelin 1)
